# adult spinal muscular atrophy

Organism: Homo sapiens
Source: Alliance of Genome Resources disease annotations
Evidence codes: IAGP association of genotype and phenotype

A spinal muscular atrophy that is characterized by progressive muscular weakness and motor disability that typically presents in the third decade of life and has material basis in mutations in the SMN1 or SMN2 genes that are required for the survival of motor neurons.

Associated genes (1):
- SMN1 (survival of motor neuron 1, telomeric): implicated, IAGP

Identifier: DOID:0050529
Synonyms: SMA4; spinal muscular atrophy 4; spinal muscular atrophy, adult form; spinal muscular atrophy, proximal, adult, autosomal recessive; spinal muscular atrophy, type IV
Parent terms: is a autosomal recessive disease; is a spinal muscular atrophy
